Organism: Homo sapiens
Source: Enrichr library Virus-Host PPI P-HIPSTer 2020
Set type: human proteins that interact, or are predicted to interact, with a virus or viral protein
Resource: http://phipster.org/

Genes (18):
- FN1 (fibronectin 1)
- STAT1 (signal transducer and activator of transcription 1)
- GRB2 (growth factor receptor bound protein 2)
- PSMD1 (proteasome 26S subunit, non-ATPase 1)
- ELAVL1 (ELAV like RNA binding protein 1)
- STAT3 (signal transducer and activator of transcription 3)
- BRCA1 (BRCA1 DNA repair associated)
- VCAM1 (vascular cell adhesion molecule 1)
- BAG3 (BAG cochaperone 3)
- HSPA4 (heat shock protein family A (Hsp70) member 4)
- ARHGEF4 (Rho guanine nucleotide exchange factor 4)
- TERF1 (telomeric repeat binding factor 1)
- EP300 (EP300 lysine acetyltransferase)
- TERF2 (telomeric repeat binding factor 2)
- MSN (moesin)
- SRC (SRC proto-oncogene, non-receptor tyrosine kinase)
- ESR1 (estrogen receptor 1)
- EZR (ezrin)

Set: Hepatitis C virus genotype 3 NS2 protein
